physical urticaria
Homo sapiens, Harmonizome dataset DISEASES Text-mining Gene-Disease Association Evidence Scores

An urticaria induced by external physical influences. (Human Disease Ontology, DOID_0060220)

Set type: disease
Association: gene-disease associations from automated text-mining of biomedical literature
Measurement: association by text-mining

Genes (39):
RAX2, POLK, FLAD1, MED28, TPT1, HRH1, LATS2, AMBP, MS4A2, CD63, CYGB, KNG1, SERPING1, FCER1A, TRPV3, TRPV2, NLRP3, TRPV1, TRPV4, HDC, TCN2, FIP1L1, RNASE2, CCR6, IKBKG,
TAC1, LCT, CCR3, AHSG, PTGS1, MEFV, C3, SCARB2, CD36, VIP, IL5, SCARB1, RNASE3, CRP
